# GOMF_DEATH_RECEPTOR_ACTIVITY

Organism: Mus musculus
Source: MSigDB 2026.2.Mm, GO molecular function

death receptor activity

Members (10):
Tnfrsf1a, Tnfrsf4, Eda2r, Tnfrsf18, Nradd, Tnfrsf11a, Fas, Tnfrsf1b, Tnfrsf10b, Ngfr

Exact source: GO:0005035
